NCOR2
Homo sapiens, Harmonizome dataset Pathway Commons Protein-Protein Interactions

nuclear receptor corepressor 2. This gene encodes a nuclear receptor co-repressor that mediates transcriptional silencing of certain target genes. The encoded protein is a member of a family of thyroid hormone- and retinoic acid receptor-associated co-repressors. This protein acts as part of a multisubunit complex which includes histone deacetylases to modify chromatin structure that prevents basal transcriptional activity of target genes. Aberrant expression of this gene is associated with certain cancers. Alternate splicing results in multiple transcript variants encoding different isoforms.[provided by RefSeq, Apr 2011] (NCBI Entrez Gene Database, 9612)

Link: http://www.ncbi.nlm.nih.gov/gene/9612
Set type: interacting protein
Association: protein-protein associations from low-throughput or high-throughput protein-protein interaction data
Measurement: association by data aggregation

Genes (1073):
ABCA1, ABCA9, ABCB1, ABCF1, ABCF3, ABRA, ACACA, ACACB, ACIN1, ACTB, ACTC1, ACTL6A, ACTR1A, ACTR2, ADAMTS20, ADNP, AFG2A, AFG2B, AGK, AGPAT1, AHDC1, AHNAK, AHNAK2, AHR, AIFM2,
AJAP1, AKT1, ALPK3, ALPP, ALYREF, ANAPC1, ANKRD11, ANKRD12, ANLN, ANXA7, AP1B1, AP2M1, AP3B1, AP4B1, APBB1IP, API5, APPL1, AQR, AR, ARAP1, ARCN1, ARF4, ARF5, ARFGAP1, ARFGEF2,
ARG1, ARHGAP35, ARHGEF1, ARHGEF2, ARID1A, ARID1B, ARID4B, ARID5B, ARNT, ARNT2, ASCC3, ATF7, ATM, ATP5F1C, ATP5PO, ATP6V1D, ATR, ATRX, ATXN1, ATXN1L, ATXN2, ATXN2L, AURKA, AURKB, BABAM1,
BACH2, BAG1, BAHCC1, BAZ1A, BCAS2, BCL11A, BCL6, BCL7C, BCLAF1, BCOR, BEND3, BICRA, BLM, BPTF, BRD10, BRD8, BRIX1, BRWD1, BTAF1, BTRC, BUB1, BUB1B, BUB3, BZW1, BZW2,
C1D, C4A, CACNA1A, CACNA1G, CALCOCO2, CALD1, CAMK2A, CAND1, CAPG, CAPZA1, CAVIN3, CBFA2T2, CBFB, CBX6, CCM2L, CCNB1, CCNT1, CCT2, CCT3, CCT4, CCT5, CCT6A, CCT7, CCT8, CDC16,
CDC23, CDC26, CDC27, CDC42EP1, CDC5L, CDC73, CDK1, CDK12, CDK3, CDK5RAP2, CDK9, CDKN1A, CDKN2AIP, CDV3, CEBPB, CENPV, CEP135, CEP170, CEP350, CEP55, CEP63, CFAP91, CFL1, CHAF1A, CHAF1B,
CHD1L, CHD3, CHD4, CHD7, CHD8, CHEK1, CHERP, CHUK, CIRSR, CKAP4, CKAP5, CLEC11A, CLK3, CLP1, CLSTN1, CNOT1, CNOT11, CNOT2, CNOT4, CNTN5, COPA, COPB1, COPB2, COPG1, COPG2,
COPS3, COPS5, COPS6, CPNE3, CPSF1, CPSF2, CPSF3, CPSF4, CPSF7, CREBBP, CROCC, CSE1L, CSF1, CSK, CSMD1, CSMD2, CSNK2A1, CSTF3, CTBP1, CTNNA1, CTR9, CTTN, CUL1, CXCL10, CYBA,
CYP2U1, DACT1, DCAF12L2, DCTN1, DCTN2, DDB2, DDX1, DDX17, DDX19A, DDX19B, DDX20, DDX21, DDX23, DDX24, DDX39A, DDX39B, DDX3X, DDX41, DDX42, DDX46, DDX47, DDX5, DDX51, DDX6, DENND3,
DENND6B, DEPDC7, DHX15, DHX30, DHX58, DHX8, DHX9, DIAPH1, DIAPH3, DIDO1, DIP2B, DIRAS2, DMAP1, DNAH8, DNAH9, DNAJA1, DNAJB12, DNAJC13, DNM1L, DNM2, DNMT1, DOCK1, DOCK2, DPF2, DPM1,
DRG1, DROSHA, DSP, DUSP15, DYNC1H1, DYNC1LI1, DYNC1LI2, DYNLRB1, E2F1, E2F3, E2F4, EBF1, EBNA1BP2, EEF1A1, EEFSEC, EFTUD2, EHD1, EHD4, EHHADH, EHMT1, EIF2AK3, EIF2S1, EIF2S2, EIF2S3, EIF3E,
EIF3G, EIF3H, EIF3I, EIF3L, EIF4A1, EIF4A3, EIF4ENIF1, EIF4G2, EIF5B, ELAVL1, ELF1, ELFN1, ELP4, ENAH, EP300, EP400, EPC1, EPHB6, EPPK1, EPS8L2, ERBIN, ERCC5, ERCC6L2, ERP44, ESF1,
ESR1, ESR2, ETF1, ETV3, ETV6, EXOC1, EXOC2, EXOC3, EXOC4, EXOC5, EXOC7, EXOSC1, EXOSC10, EXOSC6, FAF2, FAM117B, FANCI, FANCM, FASN, FASTKD1, FEN1, FERMT1, FERMT3, FHOD1, FIP1L1,
FLNA, FN1, FOS, FOSL2, FOXC2, FOXP1, FRMD6, FRMPD4, FUBP1, FUS, FYTTD1, FZD10, FZR1, G3BP2, GABRR1, GATAD2A, GATAD2B, GCN1, GEMIN4, GEMIN5, GFPT1, GNA14, GNL3, GPR158, GPS2,
GSDME, GSK3B, GSPT1, GTF2I, GTF3C1, GTF3C2, GTF3C3, GTF3C4, GTPBP4, GULP1, H1-1, H1-10, H1-2, H1-4, H2AC1, H2AC12, H2AC13, H2AC14, H2AC19, H2AC20, H2AC21, H2AC25, H2AC4, H2AC6, H2AC7,
H2AZ1, H2BC1, H2BC11, H2BC12, H2BC13, H2BC14, H2BC15, H2BC17, H2BC18, H2BC21, H2BC26, H2BC3, H2BC5, H2BC7, H2BC9, H3-3A, H3-4, H3C15, H3C2, H4C6, HADHB, HBS1L, HCFC2, HDAC1, HDAC10,
HDAC2, HDAC3, HDAC4, HDAC5, HDAC7, HDAC9, HDLBP, HELLS, HELZ, HELZ2, HIP1R, HIRA, HK1, HLTF, HNF1A, HNF4A, HNRNPA0, HNRNPA1, HNRNPA2B1, HNRNPA3, HNRNPAB, HNRNPC, HNRNPD, HNRNPF, HNRNPH1,
HNRNPK, HNRNPM, HNRNPR, HNRNPU, HOXA10, HOXB5, HSD17B4, HSF4, HSP90AA1, HSP90AB1, HSP90B1, HSPA12A, HSPA5, HSPA8, HSPB1, HSPD1, HTATSF1, IDI2, IGF2BP1, IGF2BP2, IGF2BP3, IK, IKZF1, IL16, IL1B,
ILF2, ILF3, ILK, IMMT, INPP5K, INSM1, INTS1, INTS12, INTS13, INTS3, IPO5, IPO9, IQGAP1, IRF5, ITGAL, JUN, KALRN, KANK2, KARS1, KCNG3, KDM1A, KDM2A, KHDRBS1, KIAA0319, KIF11,
KIF12, KIF13B, KIF20B, KIF21A, KIF27, KIF2C, KIF4A, KIFBP, KLF10, KMT2A, KMT2B, KMT2D, KNL1, KPNA1, KPNA2, KPNB1, KRI1, KTI12, LAS1L, LBX2, LCN12, LDLRAP1, LGALS1, LGALS7B, LIMS1,
LMNA, LOX, LPAR2, LPAR4, LRP1B, LRPAP1, LRRC40, LRRC47, LRWD1, LSM1, LTV1, LUC7L2, LUZP1, MAD1L1, MAGEB10, MAGED2, MAGI1, MAP1A, MAP2K2, MAP2K3, MAP2K7, MAP3K1, MAP3K5, MAP3K7, MAP7D1,
MAPK1, MAPK3, MAPK8IP3, MAST4, MATN4, MATR3, MAX, MBD3, MCAT, MCF2L2, MCM4, MCTP2, MDN1, MED12L, MED23, MED4, MEF2C, MEIS1, METTL13, MFHAS1, MIB1, MIDEAS, MLH1, MLKL, MORF4L1,
MORF4L2, MOV10, MRE11, MRGBP, MRPL14, MRTFA, MSH2, MSH6, MTA2, MTMR6, MTRF1, MUC3A, MUC5AC, MVP, MYBL2, MYC, MYH9, MYO15B, MYO18A, MYO1D, MYOD1, NACC1, NAIP, NAV3, NBN,
NCAPD2, NCAPG, NCAPH, NCOA3, NCOA6, NCOA7, NCOR1, NDC80, NELFB, NELFCD, NFE2L2, NFIC, NFIL3, NFKB1, NFKBIA, NFKBIB, NFKBIE, NIBAN2, NIPBL, NKRF, NOA1, NOLC1, NOMO2, NONO, NOTCH1,
NOTCH2, NOTCH3, NOTCH4, NPC1L1, NPR1, NPTX2, NR1D1, NR1H2, NR1H4, NR1I2, NR2C2, NR2F1, NR2F2, NR2F6, NR3C1, NR4A1, NR4A2, NR5A2, NRDC, NSF, NSUN5, NUCLEOLIN, NUDC, NUF2, NUFIP2,
NUMA1, NUP153, NUP155, NUP37, NUP98, OBSCN, OGDH, OLA1, OPHN1, ORC2, ORC3, OSBPL1A, OTUD4, OXSR1, PABPC1, PABPN1, PADI2, PAK1, PAK4, PALD1, PANX3, PARP12, PARP4, PARVA, PARVB,
PAXIP1, PBRM1, PBXIP1, PCBP2, PCDH9, PCF11, PDCD6IP, PDHA2, PDLIM4, PDLIM7, PDS5B, PELP1, PFDN2, PFKM, PFKP, PGD, PGR, PHC2, PHF20, PHF6, PHF8, PHGDH, PICALM, PIK3R4, PIN1,
PITX2, PKM, PKN2, PKP3, PLA2G4A, PLEC, PLEKHH1, PLK1, PLOD2, PLPP3, PLRG1, PML, PNN, POGZ, POLD1, POLE, POLG, POLR1C, POLR2A, POLR2E, POLR3A, POP4, POU2F1, POU2F3, PPA2,
PPARA, PPARD, PPARG, PPARGC1A, PPIP5K2, PPP1CA, PPP1R3A, PPP2R1A, PPP2R1B, PPP2R3B, PREX2, PRG4, PRKAG1, PRKAR1B, PRKDC, PRPF19, PRPF40A, PRPF6, PRPF8, PRR11, PRRC2A, PSMA3, PSMC1, PSMC2, PSMC3,
PSMC4, PSMC5, PSMC6, PSMD1, PSMD11, PSMD12, PSMD13, PSMD2, PSMD3, PTBP1, PUF60, PUM2, PURA, PWP1, QPCTL, RAB11FIP5, RACGAP1, RAD17, RAD18, RAD21, RAD50, RAE1, RAG1, RALGAPA1, RALY,
RANBP2, RANBP9, RANGAP1, RARA, RARB, RARG, RBBP5, RBBP7, RBFA, RBFOX2, RBM10, RBM14, RBM15, RBM17, RBM33, RBM39, RBM4, RBM45, RBMX, RBPJ, RCOR1, RCOR3, RECQL, RELA, RFC2,
RFC3, RFC4, RFC5, RFX7, RIF1, RIMS2, RING1, RIOK1, RLF, RNF2, ROCK2, RPL12, RPL13, RPL19, RPL22, RPL23A, RPL26L1, RPL3, RPL31, RPL36, RPL4, RPL7A, RPL8, RPLP0, RPP30,
RPRD2, RPS14, RPS16, RPS18, RPS19, RPS2, RPS21, RPS25, RPS27L, RPS3, RPS6KA4, RPS6KB2, RREB1, RRM1, RRP1B, RTCB, RTL9, RUNX1, RUNX1T1, RUNX2, RUVBL1, RUVBL2, RXRA, RXRG, SACS,
SAE1, SAMD9L, SAP30, SART1, SBNO2, SCML2, SCYL2, SDF4, SDHA, SEC11C, SEC23B, SEC31B, SEH1L, SENP7, SEPTIN7, SEPTIN9, SERPINH1, SETX, SF1, SF3A1, SF3A3, SF3B1, SF3B2, SF3B3, SF3B4,
SFN, SFPQ, SGO2, SH3RF1, SHANK2, SHE, SHOC2, SHROOM3, SIN3A, SIPA1L3, SIRT1, SKIL, SLC1A2, SLC25A10, SMARCA2, SMARCA4, SMARCA5, SMARCAD1, SMARCB1, SMARCC1, SMARCC2, SMARCD1, SMARCE1, SMC1A, SMC2,
SMC3, SMC4, SMC6, SMCHD1, SMN2, SMO, SMTN, SMYD4, SND1, SNRNP200, SNRNP40, SNRNP70, SNRPB2, SNRPD2, SNRPD3, SNRPF, SNUPN, SNW1, SNX19, SOX2, SP1, SPATA31H1, SPEN, SPTAN1, SPTBN1,
SPTLC2, SQOR, SQSTM1, SRF, SRP19, SRP54, SRP68, SRP72, SRRM1, SRRM2, SRSF1, SRSF11, SRSF2, SRSF3, SRSF5, SRSF6, SRSF7, SSB, ST6GALNAC6, STAG1, STAT5A, STAT5B, STOM, SUCLG1, SUCLG2,
SUGT1, SUMO1, SUMO2, SUMO3, SUPV3L1, SYMPK, SYNCRIP, SYNE1, TAF12, TAF2, TAF9, TAOK1, TARDBP, TBL1X, TBL1XR1, TBL2, TCP1, TDG, TENM2, TEX2, THOC1, THOC2, THRA, THRAP3, THRB,
TIAL1, TLN1, TMEM131L, TMPO, TMPRSS11A, TNFRSF18, TNFRSF8, TNIK, TNIP2, TNPO1, TNR, TNS2, TOPAZ1, TOX4, TPH1, TPP1, TRABD2A, TRAF3IP3, TRAK1, TRAP1, TRIB3, TRIM28, TRIP12, TRIP13, TRPM1,
TRRAP, TRUB1, TSG101, TSLIG3A, TSR1, TTK, TUBA3E, TUBA4A, TUBB, TUBB1, TUBB3, TUBB4B, TUBB6, TUBG1, TUBGCP2, TUBGCP3, TUFM, TWF1, TXN, U2AF1, U2AF2, U2SURP, UBA1, UBA5, UBA52,
UBC, UBE2I, UBE2M, UBE2N, UBE2O, UBE2Q1, UBL4A, UBTF, UCHL5, ULK2, UNC45A, UPF1, UPF2, UQCRFS1, USP10, USP36, USP39, USP48, UTP6, VASP, VDR, VIM, VPS33B, VRK1, WAPL,
WDFY3, WDR18, WDR33, WDR35, WDR5, WIPF1, WIZ, WNK4, WNT16, XKRX, XPO6, XRCC6, XRN2, XYLT1, YAF2, YBX1, YBX3, YTHDC2, YWHAB, YWHAE, YWHAG, YWHAH, YWHAQ, YWHAZ, YY1,
ZBTB16, ZBTB18, ZBTB40, ZBTB6, ZBTB7A, ZC3H18, ZC3H7B, ZFHX3, ZMYM3, ZMYM4, ZMYND8, ZNF106, ZNF326, ZNF33A, ZNF33B, ZNF354B, ZNF443, ZNF541, ZNF586, ZNF638, ZNF703, ZNF740, ZZEF1
